Gene set: RAB6A
Organism: Homo sapiens
Source: Harmonizome dataset MSigDB Cancer Gene Co-expression Modules
Set type: co-expressed gene
Association: gene-gene associations by co-expression of genes across collections of microarray samples
Measurement: gene expression by microarray or RNA-seq
RAB6A, member RAS oncogene family. This gene encodes a member of the RAB family, which belongs to the small GTPase superfamily. GTPases of the RAB family bind to various effectors to regulate the targeting and fusion of transport carriers to acceptor compartments. This protein is located at the Golgi apparatus, which regulates trafficking in both a retrograde (from early endosomes and Golgi to the endoplasmic reticulum) and an anterograde (from the Golgi to the plasma membrane) directions. Myosin II is an effector of this protein in these processes. This protein is also involved in assembly of human cytomegalovirus (HCMV) by interacting with the cellular protein Bicaudal D1, which interacts with the HCMV virion tegument protein, pp150. Multiple alternatively spliced transcript variants encoding different isoforms have been identified. [provided by RefSeq, Aug 2011] (NCBI Entrez Gene Database, 5870)
Link: http://www.broadinstitute.org/gsea/msigdb/cards/MORF_RAB6A

Genes (67):
LYPLA1 STARD7 PPP2R1A PHF3 PPP1R7 SMARCD2 FBXW11 IDH3G SEM1 SP3 MYL12B AFG3L2 ARPC5 NONO RAB6A DCTN2 RAB1A GPAA1 SUMO1 VGLL4 MTDH PAPSS1 HADHB COPS5 DYNC1I2
WBP2 ARFGEF1 ENSA XPO7 CANX CLSTN1 CS ATXN2 AP3S1 TUG1 AHCYL1 RAC1 ABR MRPL9 FAM120A MDH1 RTN4 VPS26A F8A1 METAP1 MTA1 ARF3 SDHA SEC24C PRKAR1A
SART3 ATG12 TIAL1 TCEA1 SERP1 CTDNEP1 TMBIM6 SPCS2 KHDRBS1 BCAP31 GLB1 ATP6AP1 TMED2 CLTA KDELR1 TRAPPC3 SNRNP200
